# osteogenesis imperfecta type 11

Organism: Homo sapiens
Source: Rat Genome Database disease ontology annotations
Evidence codes: IAGP association of genotype and phenotype

An osteogenesis imperfecta that has material basis in mutation in the FKBP10 gene on chromosome 17q21.

Genes annotated directly (1):
- FKBP10 (FKBP prolyl isomerase 10): IAGP from ClinVar; IAGP from OMIM; IAGP from ClinVar PMID:20362275; 4 more

Identifier: DOID:0110351
Synonyms: OI11; OI, type XI; osteogenesis imperfecta type XI
Parent terms: is a autosomal recessive disease; is a osteogenesis imperfecta
